# receptor internalization

Organism: Macaca mulatta
Source: Gene Ontology annotations
Aspect: biological process
Evidence codes: IBA biological aspect of ancestor; IEA electronic annotation; ISS sequence or structural similarity

A receptor-mediated endocytosis process that results in the movement of receptors from the plasma membrane to the inside of the cell. The process begins when cell surface receptors are monoubiquitinated following ligand-induced activation. Receptors are subsequently taken up into endocytic vesicles from where they are either targeted to the lysosome or vacuole for degradation or recycled back to the plasma membrane.

Genes annotated directly (9):
- HGS (hepatocyte growth factor-regulated tyrosine kinase substrate): involved in, IBA
- DNM2 (dynamin 2): involved in, IEA; IBA
- LDLRAP1 (low density lipoprotein receptor adaptor protein 1): involved in, IBA; IEA
- ENTREP1 (endosomal transmembrane epsin interactor 1): involved in, IBA
- RAMP1 (receptor activity modifying protein 1): involved in, IEA; IBA
- NEDD4 (NEDD4 E3 ubiquitin protein ligase): involved in, IBA; IEA
- RAMP2 (receptor activity modifying protein 2): involved in, IBA; IEA; ISS
- NEDD4L (NEDD4 like E3 ubiquitin protein ligase): involved in, IBA
- RAMP3 (receptor activity modifying protein 3): involved in, IEA; IBA

Genes annotated directly: involved in, IEA (26):
- ITCH (itchy E3 ubiquitin protein ligase)
- SCYL2 (SCY1 like pseudokinase 2)
- CD81 (CD81 molecule)
- FCER1G (Fc epsilon receptor Ig)
- CD36 (CD36 molecule)
- CD9 (CD9 molecule)
- PICALM (phosphatidylinositol binding clathrin assembly protein)
- SNCA (synuclein alpha)
- CLTC (clathrin heavy chain)
- RAB31 (RAB31, member RAS oncogene family)
- TFRC (transferrin receptor)
- GRB2 (growth factor receptor bound protein 2)
- CXCL8 (C-X-C motif chemokine ligand 8)
- CXCR2 (C-X-C motif chemokine receptor 2)
- ADM (adrenomedullin)
- SYK (spleen associated tyrosine kinase)
- GRK2 (G protein-coupled receptor kinase 2)
- GRK3 (G protein-coupled receptor kinase 3)
- CALCRL (calcitonin receptor like receptor)
- RALB (RAS like proto-oncogene B)
- RALA (RAS like proto-oncogene A)
- CXCR1 (C-X-C motif chemokine receptor 1)
- ARRB2 (arrestin beta 2)
- SNX1 (sorting nexin 1)
- ACKR3 (atypical chemokine receptor 3)
- AP2M1 (adaptor related protein complex 2 subunit mu 1)

Further genes annotated to more specific terms (9):
AP2B1, AP3M1, ARR3, ARRB1, CALY, DRD3, LMBRD1, MYO6, SAG

Identifier: GO:0031623
Parent terms: is a receptor-mediated endocytosis
Child terms with annotated genes: G protein-coupled receptor internalization (6); insulin receptor internalization (1); neurotransmitter receptor internalization (5)
